Organism: Homo sapiens
Source: miEAA, miRTarBase mature

microRNAs (3):
hsa-miR-193b-3p hsa-miR-30e-5p hsa-miR-375-3p

microRNA set: EXO1
